Organism: Mus musculus
Source: Mouse Genome Informatics, Mammalian Phenotype annotations of single-gene genotypes

Genes whose perturbation gives this phenotype (7):
- Blnk (B cell linker): Blnk<tm1Achn>/Blnk<tm1Achn> PMID:10583957
- Socs1 (suppressor of cytokine signaling 1): Socs1<tm1Wehi>/Socs1<tm1Wehi> PMID:9826711
- Tlr7 (toll-like receptor 7): Tlr7<em2Anu>/Tlr7<em2Anu> PMID:35477763; Tlr7<em2Anu>/Tlr7<+> PMID:35477763
- Igh (immunoglobulin heavy chain complex): Igh<tm5.1Cgn>/Igh<tm5.1Cgn> PMID:14758357; Igh<tm1.2Rsky>/Igh<tm1.2Rsky> PMID:17420268; Igh<tm1Leck>/Igh<+> PMID:19114667
- Cd22 (CD22 antigen): Cd22<tm1Eac>/Cd22<tm1Eac> PMID:8967951; Cd22<tm1Msn>/Cd22<tm1Msn> PMID:8864124
- Sppl2a (signal peptide peptidase like 2A): Sppl2a<m1Anu>/Sppl2a<m1Anu> PMID:23267016
- Ighm (immunoglobulin heavy constant mu): Ighm<tm1Msn>/Ighm<tm1Msn> PMID:9707605

Further genes annotated to more specific terms (232):
Abcg8, Ackr3, Adgrg3, Aicda, Aire, Aldh1l2, Apoe, Arhgap17, Arhgap45, Arhgef1, Arid3a, Atm, Atp11c, Avpr1a, Bach2, Bank1, Batf, Bcl10, Bcl2l11, Bcl3, Bcl6, Birc3, Bmal1, Bmf, Bst1,
Btk, Card11, Ccr6, Cd19, Cd274, Cd40, Cd5, Cd6, Cd72, Cd79a, Cd79b, Cd81, Cd84, Cdh17, Clta, Cog6, Cr2, Cxcl13, Cyld, Dapp1, Dclre1c, Diaph1, Dicer1, Dlk1, Dll1,
Dock10, Dock11, Dock2, Dock8, Dph6, Dtx1, Duoxa2, Ebf1, Efhd2, Elmo1, Eps15, Ets1, Fam72a, Fas, Fasl, Fcamr, Fcgr2b, Fcmr, Fgfr4, Fli1, Fnip1, Galnt1, Gapt, Gimap1, Gimap5,
Git2, Gm40600, Gm5544, Gt(ROSA)26Sor, Hax1, Icos, Igh-7, Igh-J, Ighg1, Ighg2c, Igk-J, Igll1, Ikbkb, Ikzf1, Ikzf3, Il2, Il21, Il2rb, Il5, Il5ra, Il6st, Il7r, Inpp5d, Irf1, Irf8,
Itgb2, Itk, Jak3, Kdelr1, Klhl14, Klhl6, Klrb1, Lair1, Lmbr1l, Lnx1, Lratd2, Lrrc8a, Lta, Ltb, Ltbr, Lyn, m1Nish, Magt1, Malt1, Maml1, Map3k14, Mfng, Micu1, Mir150, Mir155,
Mir210, Mirc11, Mirc14, Mirc30, Ms4a1, Mtor, Myb, Myoz1, N4bp1, Ncf2, Nedd9, Nfkb1, Nfkb2, Nfkbia, Nfkbib, Nfkbid, Niban3, Nkx2-3, Nlrp1a, Notch2, Npy1r, Parp14, Pax5, Paxx, Pdcd1,
Pdia6, Pepd, Pfdn1, Pgm3, Pik3ap1, Pik3cd, Pik3r1, Pirb, Pkn1, Plcg2, Plcl2, Pld4, Pnp, Polb, Pou2f2, Prkcb, Prkcd, Prkdc, Ptgs2, Ptpn2, Ptpn22, Ptpn6, Ptprc, Ptprj, Rac2,
Rasgrp1, Rel, Rela, Rgs1, Rgs13, Rhof, Rinl, Rorc, Rragc, Rras2, S1pr2, Samsn1, Sash3, Sema4d, Sfn, Sh2b2, Sh2d1a, Sh2d3c, Sh3bp2, Siglec1, Siglecg, Sik3, Son, Spi1, Spns2,
St6gal1, Stat1, Stk4, Syk, Tbrg1, Tg, Themis, Timp2, Tle4, Tlr4, Tlr8, Tmem127, Tnf, Tnfrsf13b, Tnfrsf13c, Tnfsf13b, Tnfsf15, Tnip1, Tox2, Traf3ip2, Tyrobp, Unc93b1, Vav1, Was, Wbp1l,
Wipf1, Xrcc5, Ydjc, Zbtb1, Zc3h12c, Zeb1, Zfp574

Phenotype: abnormal mature B cell morphology
any structural anomaly of the mature form of a B cell, a type of lymphocyte whose defining characteristic is the expression of an immunoglobulin complex
Identifier: MP:0008171
Synonyms: abnormal mature B lymphocyte morphology; abnormal mature B-cell morphology; abnormal mature B-lymphocyte morphology
Parent terms: is a abnormal B cell morphology; is a abnormal professional antigen presenting cell morphology
Child terms with annotated genes: abnormal memory B cell morphology (13); abnormal B-1 B cell morphology (119); abnormal B-2 B cell morphology (40); abnormal follicular B cell morphology (73); abnormal germinal center B cell morphology (50); abnormal marginal zone B cell morphology (100); abnormal naive B cell morphology (4); abnormal plasmablast morphology (1)
